Organism: Homo sapiens
Source: Enrichr library Rummagene transcription factors
Set type: gene sets mined from supplementary tables of open-access papers
Resource: https://rummagene.com/

Genes (59):
- ABCB1 (ATP binding cassette subfamily B member 1)
- AHR (aryl hydrocarbon receptor)
- AKT1 (AKT serine/threonine kinase 1)
- ALB (albumin)
- BAX (BCL2 associated X, apoptosis regulator)
- BCL2 (BCL2 apoptosis regulator)
- BCL2L1 (BCL2 like 1)
- CASP3 (caspase 3)
- CAT (catalase)
- CCL2 (C-C motif chemokine ligand 2)
- CCND1 (cyclin D1)
- CDKN1A (cyclin dependent kinase inhibitor 1A)
- CREB1 (cAMP responsive element binding protein 1)
- CXCL12 (C-X-C motif chemokine ligand 12)
- CYP1A1 (cytochrome P450 family 1 subfamily A member 1)
- CYP1B1 (cytochrome P450 family 1 subfamily B member 1)
- EGFR (epidermal growth factor receptor)
- ESR1 (estrogen receptor 1)
- F3 (coagulation factor III, tissue factor)
- FAS (Fas cell surface death receptor)
- FOS (Fos proto-oncogene, AP-1 transcription factor subunit)
- HMOX1 (heme oxygenase 1)
- ICAM1 (intercellular adhesion molecule 1)
- IFNG (interferon gamma)
- IGF1 (insulin like growth factor 1)
- IKBKB (inhibitor of nuclear factor kappa B kinase subunit beta)
- IL10 (interleukin 10)
- IL1B (interleukin 1 beta)
- IL2 (interleukin 2)
- IL4 (interleukin 4)
- IL6 (interleukin 6)
- INS (insulin)
- IRF1 (interferon regulatory factor 1)
- ITGAM (integrin subunit alpha M)
- IVL (involucrin)
- JUN (Jun proto-oncogene, AP-1 transcription factor subunit)
- MAP2K1 (mitogen-activated protein kinase kinase 1)
- MAPK1 (mitogen-activated protein kinase 1)
- MAPK14 (mitogen-activated protein kinase 14)
- MAPK3 (mitogen-activated protein kinase 3)
- MCL1 (MCL1 apoptosis regulator, BCL2 family member)
- MDM2 (MDM2 proto-oncogene)
- MMP2 (matrix metallopeptidase 2)
- MMP9 (matrix metallopeptidase 9)
- MPO (myeloperoxidase)
- NFE2L2 (NFE2 like bZIP transcription factor 2)
- NOS2 (nitric oxide synthase 2)
- PARP1 (poly(ADP-ribose) polymerase 1)
- PPARG (peroxisome proliferator activated receptor gamma)
- PRKCA (protein kinase C alpha)
- PTGS2 (prostaglandin-endoperoxide synthase 2)
- SP1 (Sp1 transcription factor)
- SPP1 (secreted phosphoprotein 1)
- STAT1 (signal transducer and activator of transcription 1)
- TGFB1 (transforming growth factor beta 1)
- TNF (tumor necrosis factor)
- TNFSF10 (TNF superfamily member 10)
- TP53 (tumor protein p53)
- VEGFA (vascular endothelial growth factor A)

Set: PMC9171494-Table 4.XLSX-交集-RARA RARA
Study: PMC9171494
